# PD228665

Organism: Homo sapiens
Source: Probes & Drugs

Targets (6):
- RORC (RAR related orphan receptor C): biochemical pActivity 4.88
- GAA (alpha glucosidase): biochemical pActivity 4.8
- HTT (huntingtin): biochemical pActivity 4.95
- MAPT (microtubule associated protein tau): biochemical pActivity 5.12
- TGR: biochemical pActivity 5.0
- AMPC: biochemical pActivity 4.0
